Organism: Homo sapiens
Source: Human Phenotype Ontology gene annotations

Genes with this phenotype in their diseases (55):
- CD247 (CD247 molecule): T-B+NK+ severe combined immunodeficiency due to CD3delta/CD3epsilon/CD3zeta deficiency (ORPHA:169160, frequent); immunodeficiency 25 (OMIM:610163, 1/1)
- COPZ1 (coat protein complex I subunit zeta 1): severe congenital neutropenia 12 (OMIM:621439, 2/2)
- CD3E (CD3 epsilon subunit of T-cell receptor complex): T-B+NK+ severe combined immunodeficiency due to CD3delta/CD3epsilon/CD3zeta deficiency (ORPHA:169160, frequent); immunodeficiency 18 (OMIM:615615, 1/1)
- CD3D (CD3 delta subunit of T-cell receptor complex): T-B+NK+ severe combined immunodeficiency due to CD3delta/CD3epsilon/CD3zeta deficiency (ORPHA:169160, frequent); immunodeficiency 19 (OMIM:615617, 3/3)
- RFX5 (regulatory factor X5): MHC class II deficiency 3 (OMIM:620816, 4/5); Immunodeficiency by defective expression of MHC class II (ORPHA:572, occasional)
- ITPR3 (inositol 1,4,5-trisphosphate receptor type 3): immunodeficiency 133 (OMIM:621254, 15/15)
- DCLRE1C (DNA cross-link repair 1C): T-B-NK+ severe combined immunodeficiency due to DCLRE1C deficiency (ORPHA:275, occasional)
- IL2RG (interleukin 2 receptor subunit gamma): T-B+NK- severe combined immunodeficiency due to gamma chain deficiency (ORPHA:276, frequent); T-B+ severe combined immunodeficiency due to gamma chain deficiency (OMIM:300400)
- FOXN1 (forkhead box N1): Nezelof syndrome (OMIM:242700, 1/1); T-cell immunodeficiency, congenital alopecia, and nail dystrophy (OMIM:601705); T-cell immunodeficiency with thymic aplasia (ORPHA:83471, very frequent); 2 more
- RECQL4 (RecQ like helicase 4): RAPADILINO syndrome (ORPHA:3021, occasional)
- RAG1 (recombination activating 1): severe combined immunodeficiency, autosomal recessive, T cell-negative, B cell-negative, NK cell-positive (OMIM:601457); Atypical/leaky severe combined immunodeficiency due to partial RAG defect (ORPHA:231154, very frequent); T-B-NK+  severe combined immunodeficiency due to complete RAG1/2 deficiency (ORPHA:331206, frequent); 1 more
- NBN (nibrin): Nijmegen breakage syndrome (OMIM:251260)
- EPG5 (ectopic P-granules 5 autophagy tethering factor): Vici syndrome (OMIM:242840, 3/27)
- NHEJ1 (non-homologous end joining factor 1): Cernunnos-XLF deficiency (ORPHA:169079, very frequent); Cernunnos-XLF deficiency (OMIM:611291, 10/10)
- CIITA (class II major histocompatibility complex transactivator): Immunodeficiency by defective expression of MHC class II (ORPHA:572, occasional)
- DOCK2 (dedicator of cytokinesis 2): DOCK2 deficiency (OMIM:616433, 3/5)
- IL7 (interleukin 7): immunodeficiency 130 with HPV-related verrucosis (OMIM:618309, 3/3)
- LAT (linker for activation of T cells): severe combined immunodeficiency due to LAT deficiency (OMIM:617514, 5/5)
- COPG1 (coat protein complex I subunit gamma 1): immunodeficiency 128 (OMIM:620983, 5/5)
- ATM (ATM serine/threonine kinase): ataxia telangiectasia (OMIM:208900)
- ADA (adenosine deaminase): T-B-NK- severe combined immunodeficiency due to adenosine deaminase deficiency (ORPHA:277, frequent)
- SYK (spleen associated tyrosine kinase): immunodeficiency 82 with systemic inflammation (OMIM:619381, 1/6)
- MCM10 (minichromosome maintenance 10 replication initiation factor): immunodeficiency 80 with or without congenital cardiomyopathy (OMIM:619313, 1/1)
- RFXAP (regulatory factor X associated protein): Immunodeficiency by defective expression of MHC class II (ORPHA:572, occasional)
- TBX2 (T-box transcription factor 2): vertebral anomalies and variable endocrine and T-cell dysfunction (OMIM:618223, 1/4)
- TOM1 (target of myb1 membrane trafficking protein): immunodeficiency 85 and autoimmunity (OMIM:619510, 1/2)
- IL7R (interleukin 7 receptor): immunodeficiency 104 (OMIM:608971, 11/11); T-B+NK+ severe combined immunodeficiency due to IL-7Ralpha deficiency (ORPHA:169154, frequent)
- RAC2 (Rac family small GTPase 2): immunodeficiency 73b with defective neutrophil chemotaxis and lymphopenia (OMIM:618986, 3/3)
- POLD3 (DNA polymerase delta 3, accessory subunit): immunodeficiency 122 (OMIM:620869, 1/2)
- UNC119 (unc-119 lipid binding chaperone): idiopathic CD4 lymphocytopenia (OMIM:615518, 3/3)
- STAT1 (signal transducer and activator of transcription 1): STAT1-related autoimmune enteropathy and endocrinopathy-susceptibility to chronic infections syndrome (ORPHA:391487)
- PRKDC (protein kinase, DNA-activated, catalytic subunit): severe combined immunodeficiency due to DNA-PKcs deficiency (OMIM:615966, 1/1)
- IL2RA (interleukin 2 receptor subunit alpha): immunodeficiency due to CD25 deficiency (OMIM:606367, 1/1)
- ACP5 (acid phosphatase 5, tartrate resistant): Spondyloenchondrodysplasia with immune dysregulation (OMIM:607944)
- RIPK1 (receptor interacting serine/threonine kinase 1): immunodeficiency 57 (OMIM:618108, 3/4)
- CD3G (CD3 gamma subunit of T-cell receptor complex): combined immunodeficiency due to CD3gamma deficiency (OMIM:615607, 2/2)
- PTCRA (pre T cell antigen receptor alpha): immunodeficiency 126, susceptibility to (OMIM:620931, 2/2)
- PGM3 (phosphoglucomutase 3): PGM3-CDG (ORPHA:443811, frequent)
- IRF1 (interferon regulatory factor 1): immunodeficiency 117 (OMIM:620668, 1/2)
- PTPRC (protein tyrosine phosphatase receptor type C): immunodeficiency 105 (OMIM:619924, 1/1)
- SP110 (SP110 nuclear body protein): Hepatic veno-occlusive disease-immunodeficiency syndrome (ORPHA:79124, frequent)
- BCL11B (BCL11 transcription factor B): immunodeficiency 49 (OMIM:617237, 1/1)
- RFXANK (regulatory factor X associated ankyrin containing protein): Immunodeficiency by defective expression of MHC class II (ORPHA:572, occasional)
- EXTL3 (exostosin like glycosyltransferase 3): Skeletal dysplasia-T-cell immunodeficiency-developmental delay syndrome (ORPHA:508533, frequent)
- DOCK8 (dedicator of cytokinesis 8): Combined immunodeficiency due to DOCK8 deficiency (ORPHA:217390, very frequent)
- PIK3CD (phosphatidylinositol-4,5-bisphosphate 3-kinase catalytic subunit delta): immunodeficiency 14 (OMIM:615513, 12/17)
- IKZF2 (IKAROS family zinc finger 2): ICHAD syndrome (OMIM:621234, 2/2)
- DNMT3B (DNA methyltransferase 3 beta): immunodeficiency-centromeric instability-facial anomalies syndrome 1 (OMIM:242860)
- RNF31 (ring finger protein 31): immunodeficiency 115 with autoinflammation (OMIM:620632, 1/2)
- RAG2 (recombination activating 2): severe combined immunodeficiency, autosomal recessive, T cell-negative, B cell-negative, NK cell-positive (OMIM:601457); T-B-NK+  severe combined immunodeficiency due to complete RAG1/2 deficiency (ORPHA:331206, frequent); combined cellular and humoral immune defects with granulomas (OMIM:233650)
- AK2 (adenylate kinase 2): reticular dysgenesis (OMIM:267500, 13/13)
- PNP (purine nucleoside phosphorylase): Purine nucleoside phosphorylase deficiency (ORPHA:760, occasional)
- JAK3 (Janus kinase 3): T-B+ severe combined immunodeficiency due to JAK3 deficiency (OMIM:600802, 4/4); T-B+NK- severe combined immunodeficiency due to JAK3 deficiency (ORPHA:35078, very frequent)
- FCHO1 (FCH and mu domain containing endocytic adaptor 1): immunodeficiency 76 (OMIM:619164, 5/5)
- STAT5B (signal transducer and activator of transcription 5B): Laron syndrome with immunodeficiency (ORPHA:220465, occasional)

Genes in whose patients this phenotype was looked for and not seen (3):
- BTK (Bruton tyrosine kinase): Bruton-type agammaglobulinemia (OMIM:300755, 0/1)
- MAP3K14 (mitogen-activated protein kinase kinase kinase 14): immunodeficiency 112 (OMIM:620449, 0/3)
- MYD88 (MYD88 innate immune signal transduction adaptor): pyogenic bacterial infections due to MyD88 deficiency (OMIM:612260, 0/7)

Phenotype: Decreased total T cell count
Abnormal decrease in the absolute number of T cells, commonly characterized as CD3+ lymphocytes, per microliter of blood, compared to a reference range for a given sex and age-group. These may include both TCR alpha/beta and gamma/delta T cells.
Identifier: HP:0005403
Synonyms: Decrease in T cell count; Decreased absolute count of circulating T cells; Low T cell count; T cell lymphopenia; T lymphocytopenia
Parent terms: is a Decreased total T cell number
